Organism: Gallus gallus
Source: Gene Ontology annotations
Aspect: molecular function
Evidence codes: IBA biological aspect of ancestor; IEA electronic annotation

Genes annotated directly (1):
- CNRIP1: enables, IBA; IEA

GO term: type 1 cannabinoid receptor binding
Binding to a type 1 cannabinoid receptor.
Identifier: GO:0031718
Parent terms: is a cannabinoid receptor binding
